Set: TG(22:2(13Z,16Z)/22:0/22:2(13Z,16Z))
Species: Homo sapiens
Database: Harmonizome dataset HMDB Metabolites of Enzymes
Link: http://www.hmdb.ca/metabolites/HMDB54391
Set type: metabolite
Association: protein-metabolite associations by manual literature curation
Measurement: association by literature curation

Genes (34):
PNLIPRP2, APOA5, SLC27A1, APOA1, LPL, CD36, LIPF, APOA4, CPT1A, MOGAT2, CPT2, LIPA, CETP, PNLIP, CES1, APOE, CEL, PNLIPRP1, MOGAT1, DGAT1, P4HB, LIPC, MOGAT3, PNPLA3, DGAT2,
APOC3, MTTP, PLB1, CPT1B, APOB, LIPE, LIPG, MGLL, PNPLA4
